Organism: Homo sapiens
Source: ChEA3 tissue library, prostate
Content: genes co-expressed with the factor in samples of this tissue

Co-expressed genes (300):
GBP7, RP11-526D8.7, RP4-592A1.4, ACTN4P2, HAVCR1, RPS4XP4, RPSAP65, C1orf94, AC004019.10, RP11-96L14.8, TMIGD2, NBPF13P, DMRTA2, RP4-706A16.3, ADAM3A, HFM1, AKR1D1, FGF9, SLC19A4P, SLC35G5, CYP4Z2P, ACTG1P4, NPC1L1, ANKUB1, CH17-60O17.11,
IGHVII-44-2D, INSL5, PLA2G2F, HSPE1P8, RP4-682C21.2, CTD-2349B8.1, RP1-27O5.3, AK4P1, PPIAL4A, MTCO1P12, ASIC4, LDLRAD1, CHCHD2P6, HAO2, AC008759.1, C1QB, RP11-329A14.2, CLCNKB, TEX46, CTD-2206N4.4, GP6, FAM169BP, PHB1P12, MST1P2, SULT1E1,
CFL1P6, RP11-241F15.10, FAM151B, C1QA, AC090154.1, CFAP299, KB-1980E6.2, CCT8P1, PNLIPRP1, LRRIQ3, CASS4, PLA2G2C, EPHA8, COLEC11, KLHDC7A, RAD9B, ERICH3, C1QC, PODNL1, MST1L, SPOCD1, CENPS-CORT, PLA2G2D, DMC1, CYP4Z1,
LPO, LDLRAD2, PRORSD1P, AK5, CCL16, FAM131C, ZNF630, C16orf95, NUDT17, DIO1, PCDHA9, HCRTR1, CFAP107, MICOS10, IL23R, GOLGA2P11, HDIP1, IFI6, RPS8, BEST4, HAMP, FOXD2, CCDC170, RNF223, BTBD8,
MPIG6B, ANKRD35, AGBL1, VTCN1, GPX7, CLCNKA, CFAP276, HPCAL4, RUMY4, RP11-515E23.1, TEKT2, IAPP, ANKRD34A, AP003068.18, HTR1D, MOGAT3, RP11-231P20.2, EMBP1, GPHRA, GIN1, GBP6, UBXN10, MATN1, LILRB5, IFT25,
UBE2FP3, SERTAD4BP, FAM43B, FTH1P1, ST8SIA5, RP5-1056L3.3, DDX11L9, CD164L2, GPR61, RAB42, KANK4, PGBD5, C1orf122, LAMTOR5, GBP1, IL12RB2, ST6GALNAC5, RPL11, SNX18P12, ZNF691, TMEM229B, PPCS, GPHRB, GJA9, SPATA21,
HPCA, TNNI3K, CFAP57, PFN1P4, SLC24A2, SLC6A17, KDF1, PDZK1, GFAP, PTGES3P1, GRIK3, KIF17, RP11-58A11.2, FCN3, RPS15AP10, MTND1P23, ANGPTL3, CTRC, SYT5, RP11-570L14.1, ZMYND12, CZIB, ANO7L1, CFAP144, IL22RA1,
RHBG, FOXO6, FAAHP1, DIRAS3, TEX38, TNFRSF18, ART3, PPM1J, NDUFS5, AKR7L, DNAJB13, KIF21B, SLC2A7, BIN2, NCMAP, SPAG17, DRAM2, PLPPR4, SLC67A2, DMBX1, BCL2L15, CCDC24, PLAC8, GEMIN8, SMIM12,
OR7A5, PEX11B, TTLL10, FAM110D, YIPF1, ZNF684, AKR7A3, AUNIP, DNALI1, TSLIG1, PSMB2, ZYG11A, RP11-486B10.4, TAF13, RP5-1052I5.2, CALML6, RP4-635E18.9, IFI44, LEPROT, RHBDL2, FAM167B, XKR5, P4HA3, ATP6V0B, UBL4B,
RP11-169L17.3, NECAP2, EIF2B3, TRABD2B, AKR1A1, PPIH, SYDE2, MMEL1, SLC16A4, HMGN2, ITGB3BP, TMIGD3, CATSPERB, VCAM1, DNAI4, PTP4A2, GPR3, MAS1, CYTH4, SRSF10, AK2, SLC44A3, ADGRB2, GFI1, OSCP1,
CPLANE2, HES5, FUCA1, PLA2G5, TNFRSF4, DRAXIN, CD160, ANKRD13C-DT, RP11-490K7.4, RHCE, NKAIN1, MMP23B, ABCA4, MUTYH, SNIP1, CA6, KCNG4, CIMAP3, SLC1A7, DIPK1A, MCOLN2, ZNF596, C1QTNF12, AP4B1, TMEM61,
TMEM35B, FAM86B3P, CH17-472G23.2, DYNLT4, ABCA13, F2RL3, EXTL1, UGT1A1, CIROZ, C1orf50, GJA5, CFAP74, PERM1, ANKRD65, KCNA3, BHMT2, EXO5, TBX15, PITHD1, FHAD1, MYCBPAP, POLR3GL, KLC3, COL24A1, CSMD2

Transcription factor: TBR1 (T-box brain transcription factor 1)
